Gene set: PMC9528698-NIHMS1835045-supplement-Supp Table 27 2.Xlsx-Control TTN-Gene TTN
Species: Homo sapiens
Database: Enrichr library Rummagene kinases
Study: PMC9528698
Set type: gene sets mined from supplementary tables of open-access papers
Resource: https://rummagene.com/

Genes (89):
- KCNJ8 (potassium inwardly rectifying channel subfamily J member 8)
- APOD (apolipoprotein D)
- SERPINE3 (serpin family E member 3)
- SSTR2 (somatostatin receptor 2)
- STXBP6 (syntaxin binding protein 6)
- MT1X (metallothionein 1X)
- SYNPO2 (synaptopodin 2)
- MKRN3 (makorin ring finger protein 3)
- CFD (complement factor D)
- IL34 (interleukin 34)
- LRP4 (LDL receptor related protein 4)
- C1R (complement C1r)
- PROS1 (protein S)
- IFITM3 (interferon induced transmembrane protein 3)
- RPS18 (ribosomal protein S18)
- SLC2A3 (solute carrier family 2 member 3)
- SERPINE1 (serpin family E member 1)
- MEF2C (myocyte enhancer factor 2C)
- IGFBP5 (insulin like growth factor binding protein 5)
- COL6A2 (collagen type VI alpha 2 chain)
- ADAMTS9 (ADAM metallopeptidase with thrombospondin type 1 motif 9)
- SLC7A5 (solute carrier family 7 member 5)
- GMPPB (GDP-mannose pyrophosphorylase B)
- PTMA (prothymosin alpha)
- CRISPLD2 (cysteine rich secretory protein LCCL domain containing 2)
- PCBP3 (poly(rC) binding protein 3)
- BHLHE40 (basic helix-loop-helix family member e40)
- RAD51B (RAD51 paralog B)
- GPR20 (G protein-coupled receptor 20)
- MYH6 (myosin heavy chain 6)
- NACA (nascent polypeptide associated complex subunit alpha)
- PTP4A3 (protein tyrosine phosphatase 4A3)
- TMEM165 (transmembrane protein 165)
- APOE (apolipoprotein E)
- RIGI (RNA sensor RIG-I)
- HIF3A (hypoxia inducible factor 3 subunit alpha)
- MMAA (metabolism of cobalamin associated A)
- HIC1 (HIC ZBTB transcriptional repressor 1)
- EMILIN1 (elastin microfibril interfacer 1)
- SRPX2 (sushi repeat containing protein X-linked 2)
- ST3GAL5 (ST3 beta-galactoside alpha-2,3-sialyltransferase 5)
- ZNF521 (zinc finger protein 521)
- PFN1 (profilin 1)
- LAMP1 (lysosome associated membrane protein 1)
- FAM110B (family with sequence similarity 110 member B)
- ZNF423 (zinc finger protein 423)
- NPC2 (NPC intracellular cholesterol transporter 2)
- RBFOX1 (RNA binding fox-1 homolog 1)
- PLA2G2A (phospholipase A2 group IIA)
- RPSA (ribosomal protein SA)
- ADGRE2 (adhesion G protein-coupled receptor E2)
- NGF (nerve growth factor)
- PDE7B (phosphodiesterase 7B)
- SLC2A4 (solute carrier family 2 member 4)
- TCF19 (transcription factor 19)
- IFITM2 (interferon induced transmembrane protein 2)
- SNCG (synuclein gamma)
- ACTB (actin beta)
- CMTM8 (CKLF like MARVEL transmembrane domain containing 8)
- FST (follistatin)
- MPDU1 (mannose-P-dolichol utilization defect 1)
- CD63 (CD63 molecule)
- SLC2A14 (solute carrier family 2 member 14)
- SOCS3 (suppressor of cytokine signaling 3)
- PI15 (peptidase inhibitor 15)
- PITPNC1 (phosphatidylinositol transfer protein cytoplasmic 1)
- GABBR2 (gamma-aminobutyric acid type B receptor subunit 2)
- PHACTR3 (phosphatase and actin regulator 3)
- MAP3K8 (mitogen-activated protein kinase kinase kinase 8)
- FGF10 (fibroblast growth factor 10)
- RPSA2 (ribosomal protein SA 2)
- ERG28 (ergosterol biosynthesis 28 homolog)
- CFAP97 (cilia and flagella associated protein 97)
- ATP1B3 (ATPase Na+/K+ transporting subunit beta 3)
- PDE10A (phosphodiesterase 10A)
- MT2A (metallothionein 2A)
- CCL21 (C-C motif chemokine ligand 21)
- C7 (complement C7)
- NAV1 (neuron navigator 1)
- SLC2A8 (solute carrier family 2 member 8)
- RPLP2 (ribosomal protein lateral stalk subunit P2)
- ACTG1 (actin gamma 1)
- ADGRE5 (adhesion G protein-coupled receptor E5)
- RPL13A (ribosomal protein L13a)
- TIMP1 (TIMP metallopeptidase inhibitor 1)
- TGFBI (transforming growth factor beta induced)
- OSBPL10 (oxysterol binding protein like 10)
- CCL2 (C-C motif chemokine ligand 2)
- IER5L (immediate early response 5 like)
